GO term: 3'-5' DNA helicase activity
Species: Saccharomyces cerevisiae S288C
Database: Gene Ontology annotations
Description: Unwinding a DNA helix in the direction 5' to 3', driven by ATP hydrolysis.
Identifier: GO:0043138
Synonyms: 3' to 5' DNA helicase activity; ATP-dependent 3' to 5' DNA helicase activity; ATP-dependent 3'-5' DNA helicase activity
Parent terms: is a DNA helicase activity
Child terms with annotated genes: single-stranded 3'-5' DNA helicase activity (1)
Aspect: molecular function
Evidence codes: EXP inferred from experiment; IBA biological aspect of ancestor; IDA direct assay; IEA electronic annotation; IMP mutant phenotype; NAS non-traceable author statement

Genes annotated directly (14):
- HFM1 (DNA helicase): enables, EXP PMID:11376001; IDA PMID:11376001; EXP PMID:11971962; EXP PMID:12039965; 1 more
- RVB2 (RuvB family ATP-dependent DNA helicase reptin): contributes to, IDA PMID:10952318 | enables, IDA PMID:20553504
- SRS2 (DNA helicase SRS2): enables, IMP (part of double-strand break repair via break-induced replication) PMID:29176630; IDA PMID:8419328; IEA; IBA
- MPH1 (3'-5' DNA helicase): enables, IDA PMID:15634678; IEA; IBA
- MCM4 (MCM DNA helicase complex subunit MCM4): contributes to, IDA PMID:13679365
- MCM6 (MCM DNA helicase complex subunit MCM6): contributes to, IDA PMID:13679365
- HRQ1 (ATP-dependent 3'-5' DNA helicase): enables, IDA PMID:23026052; IDA PMID:24440721; IDA PMID:28385527; IEA; 1 more
- SGS1 (ATP-dependent DNA helicase SGS1): enables, EXP PMID:10198430; EXP PMID:8878475; IDA PMID:9545297; IEA; 1 more
- MCM7 (DNA replication licensing factor MCM7): contributes to, IDA PMID:13679365
- SSL2 (TFIIH/NER complex ATPase/helicase subunit SSL2): enables, IEA; IBA
- MCM5 (MCM DNA helicase complex subunit MCM5): contributes to, IBA
- MCM2 (MCM DNA helicase complex subunit MCM2): contributes to, IBA
- HMI1 (ATP-dependent 3'-5' DNA helicase): enables, IDA PMID:16358299; IEA; IBA
- RVB1 (RuvB family ATP-dependent DNA helicase pontin): contributes to, IDA PMID:10952318

Complexes and other annotated entities (2):
- RecQ helicase-Topo III complex: enables, IDA PMID:22885009
- RQT ribosome-associated quality control trigger complex: enables, NAS PMID:28757607
